Organism: Homo sapiens
Source: miEAA, miRPathDB Reactome mature

microRNAs (9):
hsa-miR-1263 hsa-miR-181c-3p hsa-miR-206 hsa-miR-451a hsa-miR-4687-5p hsa-miR-569 hsa-miR-6515-5p hsa-miR-6759-5p hsa-miR-92b-5p

microRNA set: Rab regulation of trafficking
